selective autophagy (GO:0061912)
Mus musculus, miEAA, GO Annotations indirect mature

microRNAs (18):
- mmu-miR-455-5p
- mmu-miR-141-3p
- mmu-miR-1948-3p
- mmu-miR-297a-5p
- mmu-miR-883b-3p
- mmu-miR-30e-5p
- mmu-miR-17-5p
- mmu-miR-149-5p
- mmu-miR-883a-3p
- mmu-miR-142a-5p
- mmu-miR-29b-2-5p
- mmu-miR-106a-5p
- mmu-miR-93-5p
- mmu-miR-130b-3p
- mmu-miR-590-3p
- mmu-miR-20a-5p
- mmu-miR-3473c
- mmu-miR-181b-5p
